# Norovirus Hu/GII.12/CGMH38/2010/TW VP1

Organism: Homo sapiens
Source: Enrichr library Virus-Host PPI P-HIPSTer 2020
Set type: human proteins that interact, or are predicted to interact, with a virus or viral protein
Resource: http://phipster.org/

Genes (37):
- BAG3 (BAG cochaperone 3)
- TRGV3 (T cell receptor gamma variable 3)
- YWHAE (tyrosine 3-monooxygenase/tryptophan 5-monooxygenase activation protein epsilon)
- GRB2 (growth factor receptor bound protein 2)
- C1QB (complement C1q B chain)
- MXRA8 (matrix remodeling associated 8)
- YWHAG (tyrosine 3-monooxygenase/tryptophan 5-monooxygenase activation protein gamma)
- ITGA4 (integrin subunit alpha 4)
- CD8A (CD8 subunit alpha)
- TTN (titin)
- ARHGEF4 (Rho guanine nucleotide exchange factor 4)
- VCAM1 (vascular cell adhesion molecule 1)
- FLNA (filamin A)
- PFAS (phosphoribosylformylglycinamidine synthase)
- STAT3 (signal transducer and activator of transcription 3)
- ATM (ATM serine/threonine kinase)
- NPM1 (nucleophosmin 1)
- YWHAZ (tyrosine 3-monooxygenase/tryptophan 5-monooxygenase activation protein zeta)
- BRCA1 (BRCA1 DNA repair associated)
- LILRB1 (leukocyte immunoglobulin like receptor B1)
- APP (amyloid beta precursor protein)
- STAT1 (signal transducer and activator of transcription 1)
- SRC (SRC proto-oncogene, non-receptor tyrosine kinase)
- FN1 (fibronectin 1)
- LILRB2 (leukocyte immunoglobulin like receptor B2)
- YWHAB (tyrosine 3-monooxygenase/tryptophan 5-monooxygenase activation protein beta)
- TERF2 (telomeric repeat binding factor 2)
- SFN (stratifin)
- AP2A1 (adaptor related protein complex 2 subunit alpha 1)
- YWHAQ (tyrosine 3-monooxygenase/tryptophan 5-monooxygenase activation protein theta)
- KIR3DS1 (killer cell immunoglobulin like receptor, three Ig domains and short cytoplasmic tail 1)
- IGSF8 (immunoglobulin superfamily member 8)
- EP300 (EP300 lysine acetyltransferase)
- ELAVL1 (ELAV like RNA binding protein 1)
- TERF1 (telomeric repeat binding factor 1)
- CSNK2A1 (casein kinase 2 alpha 1)
- YWHAH (tyrosine 3-monooxygenase/tryptophan 5-monooxygenase activation protein eta)
